GO term: mitochondrial alpha-ketoglutarate transmembrane transport
Species: Sus scrofa
Database: Gene Ontology annotations
Description: The process in which alpha-ketoglutarate is transported across a mitochondrial membrane, into or out of the mitochondrion.
Identifier: GO:1990550
Synonyms: mitochondrial 2-oxoglutarate transmembrane transport
Parent terms: is a alpha-ketoglutarate transport; is a carboxylic acid transmembrane transport
Aspect: biological process
Evidence codes: IEA electronic annotation

Genes annotated directly (1):
- SLC25A21 (solute carrier family 25 member 21): involved in, IEA
